Organism: Homo sapiens
Source: miEAA, NPInter mature

microRNAs (200):
hsa-miR-103a-2-5p, hsa-miR-106a-3p, hsa-miR-106b-3p, hsa-miR-107, hsa-miR-1183, hsa-miR-1197, hsa-miR-1200, hsa-miR-1206, hsa-miR-1237-3p, hsa-miR-1248, hsa-miR-1251-5p, hsa-miR-1264, hsa-miR-1267, hsa-miR-129-5p, hsa-miR-1297, hsa-miR-1302, hsa-miR-1305, hsa-miR-130a-3p, hsa-miR-1322, hsa-miR-136-3p, hsa-miR-138-2-3p, hsa-miR-141-3p, hsa-miR-142-3p, hsa-miR-143-3p, hsa-miR-144-3p,
hsa-miR-146a-3p, hsa-miR-148a-3p, hsa-miR-155-3p, hsa-miR-15a-3p, hsa-miR-15b-3p, hsa-miR-15b-5p, hsa-miR-16-1-3p, hsa-miR-17-3p, hsa-miR-181a-3p, hsa-miR-181b-3p, hsa-miR-181b-5p, hsa-miR-181c-3p, hsa-miR-181d-5p, hsa-miR-186-3p, hsa-miR-1914-3p, hsa-miR-193b-3p, hsa-miR-194-3p, hsa-miR-194-5p, hsa-miR-195-3p, hsa-miR-196a-3p, hsa-miR-196b-3p, hsa-miR-199a-3p, hsa-miR-199b-3p, hsa-miR-202-3p, hsa-miR-20a-3p,
hsa-miR-20b-3p, hsa-miR-21-3p, hsa-miR-2110, hsa-miR-224-3p, hsa-miR-23a-3p, hsa-miR-23b-3p, hsa-miR-23c, hsa-miR-25-3p, hsa-miR-26a-2-3p, hsa-miR-26b-3p, hsa-miR-297, hsa-miR-300, hsa-miR-301b-3p, hsa-miR-302a-3p, hsa-miR-302b-3p, hsa-miR-302c-3p, hsa-miR-302d-3p, hsa-miR-302e, hsa-miR-3115, hsa-miR-3119, hsa-miR-3122, hsa-miR-3129-5p, hsa-miR-3138, hsa-miR-3140-3p, hsa-miR-3144-3p,
hsa-miR-3148, hsa-miR-3150a-3p, hsa-miR-3153, hsa-miR-3163, hsa-miR-3164, hsa-miR-3168, hsa-miR-3174, hsa-miR-3199, hsa-miR-32-3p, hsa-miR-320b, hsa-miR-320c, hsa-miR-320d, hsa-miR-335-3p, hsa-miR-33a-3p, hsa-miR-33b-3p, hsa-miR-342-3p, hsa-miR-34b-3p, hsa-miR-361-3p, hsa-miR-363-3p, hsa-miR-365a-3p, hsa-miR-365b-3p, hsa-miR-367-3p, hsa-miR-369-3p, hsa-miR-371a-3p, hsa-miR-372-3p,
hsa-miR-373-3p, hsa-miR-374b-3p, hsa-miR-375-3p, hsa-miR-378a-5p, hsa-miR-378c, hsa-miR-378d, hsa-miR-378f, hsa-miR-379-3p, hsa-miR-380-3p, hsa-miR-381-3p, hsa-miR-383-5p, hsa-miR-411-3p, hsa-miR-422a, hsa-miR-424-3p, hsa-miR-424-5p, hsa-miR-4262, hsa-miR-4271, hsa-miR-4272, hsa-miR-4282, hsa-miR-4298, hsa-miR-4299, hsa-miR-4307, hsa-miR-4310, hsa-miR-433-3p, hsa-miR-4429,
hsa-miR-4465, hsa-miR-449c-3p, hsa-miR-450a-1-3p, hsa-miR-485-3p, hsa-miR-486-3p, hsa-miR-487a-3p, hsa-miR-491-3p, hsa-miR-497-3p, hsa-miR-499a-3p, hsa-miR-501-3p, hsa-miR-502-3p, hsa-miR-503-3p, hsa-miR-503-5p, hsa-miR-515-3p, hsa-miR-518d-3p, hsa-miR-518e-3p, hsa-miR-518f-3p, hsa-miR-519a-3p, hsa-miR-519b-3p, hsa-miR-519c-3p, hsa-miR-519d-3p, hsa-miR-520a-3p, hsa-miR-520b-3p, hsa-miR-520c-3p, hsa-miR-520d-3p,
hsa-miR-520e-3p, hsa-miR-520f-3p, hsa-miR-520g-3p, hsa-miR-520h, hsa-miR-522-3p, hsa-miR-523-3p, hsa-miR-526a-5p, hsa-miR-526b-3p, hsa-miR-539-3p, hsa-miR-543, hsa-miR-548a-3p, hsa-miR-548e-3p, hsa-miR-548f-3p, hsa-miR-548g-3p, hsa-miR-548k, hsa-miR-548n, hsa-miR-548q, hsa-miR-548t-5p, hsa-miR-551b-3p, hsa-miR-5590-3p, hsa-miR-561-3p, hsa-miR-562, hsa-miR-567, hsa-miR-576-3p, hsa-miR-582-3p,
hsa-miR-586, hsa-miR-587, hsa-miR-590-3p, hsa-miR-591, hsa-miR-607, hsa-miR-615-3p, hsa-miR-622, hsa-miR-625-3p, hsa-miR-628-3p, hsa-miR-629-3p, hsa-miR-630, hsa-miR-636, hsa-miR-646, hsa-miR-655-3p, hsa-miR-6838-5p, hsa-miR-759, hsa-miR-802, hsa-miR-888-3p, hsa-miR-9-3p, hsa-miR-92a-1-5p, hsa-miR-92b-3p, hsa-miR-93-3p, hsa-miR-942-5p, hsa-miR-944, hsa-miR-96-3p

microRNA set: UBR3
